Organism: Mus musculus
Source: miEAA, GO Annotations indirect mature

microRNAs (7):
mmu-miR-375-3p, mmu-miR-34b-5p, mmu-miR-26a-5p, mmu-miR-7b-5p, mmu-let-7b-5p, mmu-miR-124-3p, mmu-miR-362-5p

microRNA set: adiponectin binding (GO:0055100)
